Organism: Homo sapiens
Source: CellMarker 2.0
Tissue: Brain
Condition: normal

Marker genes (2):
- BRACHYURY: experiment (PMID 30581079)
- THY1 (Thy-1 cell surface antigen): experiment (PMID 30581079)

Cell type: Mesoderm cell, Brain
Cell Ontology: CL:0000222
Papers: Identification of Embryonic Neural Plate Border Stem Cells and Their Generation by Direct Reprogramming from Adult Human Blood Cells. Cell stem cell 2019 (PMID 30581079)
